Brain tumor adult
Homo sapiens, Enrichr library Rare Diseases GeneRIF ARCHS4 Predictions

Set type: genes associated with a disease
Resource: https://www.ncbi.nlm.nih.gov/gene/about-generif

Genes (200):
ABCC1, ABL1, ACIN1, ACTN1, ACTN4, ADAM9, AKT1, ANKRD52, AP2B1, AP3D1, APH1A, APLP2, APP, ARHGAP31, ARHGAP35, ARHGEF11, ARHGEF2, ATN1, ATP13A3, ATXN2L, ATXN7L3, B4GALT5, BAG6, BCAR1, BCL9L,
BLTP2, CALR, CANX, CARM1, CCAR2, CDC42BPB, CDC50A, CENPB, CHD4, CHMP4B, CHPF2, CIC, CKAP4, CLIC4, CLPTM1, CLTC, CMTR1, CNOT12, COL4A2, CRTAP, CTNNA1, CYFIP1, DAG1, DENND5A, DLST,
DVL3, DYNC1H1, ECE1, EIF3B, EIF4G1, ERF, FAM120A, FAM168B, FBXL19, FKBP10, FLII, FLNA, FSCN1, FUBP3, GALNT2, GANAB, GATAD2A, GCN1, GNA12, GNB1, GPR107, GRINA, GTF3C1, HDGF, HDLBP,
HNRNPL, HNRNPUL1, HNRNPUL2-BSCL2, HTT, HUWE1, IGF2R, INCENP, INF2, INPPL1, INTS1, IPO7, ISY1-RAB43, ITGB1, ITGB5, KDM5C, KHSRP, KIRREL1, LAMB2, LAMC1, LAMP1, LARP1, LASP1, LMNA, LMNB1, LMNB2,
LRP1, LRRC59, MAP4, MAPKAP1, MAPKAPK2, MINK1, MLEC, MMP14, MOGS, MPRIP, MRC2, MYH9, MYO1C, MYO1E, MYO9B, MYOF, NACC1, NCOR2, NDST1, NFE2L1, NIBAN2, NOMO1, NOP9, NOTCH2, NUMA1,
PALM2AKAP2, PFKFB3, PHRF1, PIEZO1, PIP5K1A, PKM, PLCG1, PLEKHM2, PLXNA1, PLXNB2, PLXND1, POLR2A, PRKCSH, PRPF8, PRRC2A, PRRC2B, PTBP1, PTPN11, PXDN, RAB35, RAD23B, RAPGEF1, SBF1, SBNO2, SCAF1,
SDF4, SEC16A, SEC61A1, SELENON, SENP3, SEPTIN9, SERPINH1, SH3PXD2B, SHC1, SKI, SLC12A4, SLC39A7, SLC4A2, SLC7A1, SMG5, SNX33, SNX9, SPTAN1, SPTBN1, SRCAP, STRN4, SUPT6H, SURF4, SZRD1, TAOK2,
TBC1D9B, TCF20, TFE3, TIMP2, TLN1, TM9SF3, TMEM63B, TPM4, TRAF7, TRAPPC10, TRIO, TRIP12, TRRAP, TTYH3, U2AF2, UBE2Z, UBR4, UPF1, VCP, VIM, WDR1, YKT6, ZC3H7B, ZDHHC5, ZFP91
